Organism: Saccharomyces cerevisiae
Source: YeastEnrichr library InterPro Domains 2019
Set type: genes whose proteins contain a domain or belong to a family

Genes (10):
BAG7, BEM2, BEM3, ECM25, LRG1, RGA1, RGA2, RGD1, RGD2, SAC7

Set: Rho GTPase-activating protein domain
